Transcription factor: ZFP69B (ZFP69 zinc finger protein B)
Species: Homo sapiens
Database: ChEA3, GTEx co-expression library
Content: the 300 genes whose expression follows the factor's most closely across GTEx samples

Co-expressed genes (300):
PPAT, FANCB, ACTR2, POP1, POMK, PUS7L, MGAT2, PGBD4, BRCA2, ZNF724, RUMY2, SLC9A7, NIPA2, SLX4IP, ZNF695, PAICS, PRR11, ZMAT3, IGF2BP3, CHEK1, BOLA2, GINS4, WDHD1, RUMY4, BORA,
GARS1, MAD2L1, GTF2H3, FBXO5, EXO1, ALG10, E2F7, BCAS4, KIF14, TYMS, NEIL3, RAD54B, STAT1, ITGA4, CIP2A, NEK6, RUMY1, SGO1, PGAM1, TMCC1-DT, GTF2H2C, ENO1, CHAMP1, ERCC6L, XRCC2,
LINC00449, ZNF215, NME1, CENPK, RAN, TBC1D31, CENPI, EPRS1, SMC2, FCRLB, LINC00471, LINC01572, ESCO2, CENPE, SKA1, EIF2AK2, SNRPD1, KIF2A, CENPA, RAD51AP1, ASPM, LINC01694, MTPN, ABCE1, PIF1,
SNHG3, MKI67, TEDC2, TRAF3, MND1, FEN1, CCNA2, ARHGAP11A, TNFSF4, RNGTT, POLR3K, LINC01775, INIP, TPI1P2, PCLAF, NCAPG, PRKDC, SNORD17, PRMT6, ANKRD33B, C4orf46, TIPIN, XPOT, TUBB, SPC25,
GAPDH, UBE2T, DCLRE1A, ASCC3, SHCBP1, TARS1, WDR76, C5orf34, ATIC, MCM2, SMG1P6, FAM111B, TTC9C, RPA3, CDC6, DSCC1, CKAP2L, LMNB2, YARS1, NCAPG2, ORC6, CSTF3-DT, DLGAP5, MTFR2, NRAS,
GATC, MED1, STIL, RRM2, ANAPC1, TAF1A, NDC80, EML2-AS1, VHL, HSPA13, POLR3G, ZNF281, SP2-AS1, ZFP69, TRIM44, WDR12, MELK, NUSAP1, KIF20B, RFC4, SKA3, ATAD5, HMMR, ZNF669, SMG8,
CLSPN, KIF11, NIN, LMNB1, KIF4A, CFL1P1, RAB3GAP2, POLH, SCARNA22, ZNF625, POLQ, FAM24B, INSYN2B, PGK1, PCNA, A1BG-AS1, PRIM1, FIGNL1, LPXN, ZNF221, RFC3, KTI12, POLE2, KIAA1586, GNAS-AS1,
CCNF, CENPM, FBXO22, MSH2, HELLS, NCAPD2, EME1, KIFC1, CENPBD1P, RPL7L1, MCM10, MTERF1, ALG10B, TIPRL, ZNF93, PIMREG, CEP55, NETO2, TIGAR, SLC16A1-AS1, CD70, CENPF, STAM-DT, RPL22L1, KLHL9,
NDC1, HAUS2, CDK1, CDT1, HJURP, MAP2K4P1, PHAX, PTRH2, RUVBL1, SNRPE, SET, GTSE1, BAX, CCNB1, ZCCHC7, PURPL, PSPH, BTLA, IKBIP, LRP8-DT, TFDP1, NCBP2, CENPL, CD48, DCAF13,
TLR7, TAF1A-AS1, UBE2C, ZNF557, EIF2AK4, LINC01204, GINS2, FAAP24, KIF23, ZNF804A, BRIP1, BRIX1, DTL, RHEBL1, VOPP1, DARS2, SPDL1, ECT2, STX18-AS1, DEPDC1B, TPX2, SPC24, IARS1, EED, PPP1R8,
PKM, EMC1, HPDL, GTF2H2, ZFP82, DEPDC4, PFAS, LRRC40, DHX33, ZNF490, FDXACB1, AP3S1, ERH, WDR89, IL21R, CLEC17A, CKAP2, MAGOHB, CCT8, ZNF492, OPN3, NUS1, SLAMF1, LINC01547, PNOC,
WDR41, RFC5, GUSBP5, EXO5, FBXL18, UBE3D, RNF6, RPL13AP20, KNOP1, ZNF597, VRK1, HMGA1, ORC1, SRP72, AURKB, IRF4, KIF18B, MCM6, LINC00595, ZNF878, SLAMF7, P2RY10, BRI3BP, TAOK3, TNFRSF13B
